Aurkb (aurora kinase B) (part 2 of 2)
Mus musculus, TFLink, small- and large-scale evidence

Targets, continued:
Mok, Morc3, Mpdu1, Mpdz, Mphosph10, Mphosph8, Mphosph9, Mpnd, Mpo, Mpp7, Mppe1, Mpv17l, Mpz, Mpzl1, Mras, Mrgbp, Mrgprb1, Mri1, Mrm1, Mrm3, Mroh1, Mroh3, Mroh4, Mrpl16, Mrpl2,
Mrpl24, Mrpl27, Mrpl30, Mrpl33, Mrpl34, Mrpl36, Mrpl37, Mrpl40, Mrpl48, Mrpl49, Mrpl57, Mrps12, Mrps17, Mrps18b, Mrps22, Mrps27, Mrps30, Mrps31, Mrps9, Mrtfa, Mrtfb, Ms4a18, Ms4a20, Ms4a4c, Ms4a4d,
Msantd1, Msh6, Msl3, Msl3l2, Msln, Msmo1, Mst1, Mstn, Mt-Cyb, Mt1, Mt3, Mta3, Mtarc1, Mtarc2, Mtch1, Mtco1, Mterf2, Mterf4, Mtfr1, Mthfsd, Mtif3, Mtmr12, Mtmr3, Mtmr6, Mtnd1,
Mtnd4, Mtnd4l, Mtnd5, Mtpap, Mtpn, Mtss2, Mttp, Muc1, Mul1, Mus81, Mx2, Myb, Mybbp1a, Mybph, Mycbp2, Myd88, Myg1, Myh13, Myh9, Myl10, Myl6, Myl6b, Mylpf, Mynn, Myo10,
Myo18a, Myo1b, Myo1c, Myo9a, Myog, Myoz2, Mzf1, N4bp1, N4bp2l2, Naa35, Naa80, Nabp1, Nabp2, Nagk, Nap1l4, Napg, Napsa, Narf, Nars1, Nat1, Nat10, Nat2, Nbeal2, Ncbp2, Ncbp2as2,
Nccrp1, Nckap1l, Nckap5, Ncln, Ncoa4, Ncor2, Ndrg1, Ndrg2, Ndufa10, Ndufa13, Ndufa2, Ndufa7, Ndufa9, Ndufaf1, Ndufaf3, Ndufaf5, Ndufaf7, Ndufb10, Ndufb2, Ndufb3, Ndufb5, Ndufb8, Ndufc2, Ndufs5, Ndufs6,
Ndufs7, Ndufs8, Ndufv3, Neb, Nebl, Nectin3, Nedd1, Nedd8, Nedd9, Nek11, Nek2, Nek9, Nelfb, Nell1, Nemf, Neu2, Neurl3, Nfam1, Nfasc, Nfatc2ip, Nfkb2, Nfkbia, Nfkbie, Nfkbil1, Nfu1,
Nfx1, Nfya, Nfyc, Ngef, Ngrn, Nhlrc2, Nhlrc3, Nhp2, Niban3, Nicn1, Nif3l1, Nifk, Nipal3, Nipsnap3b, Nisch, Nkiras1, Nkrf, Nkx6-3, Nlgn1, Nlgn3, Nlrc5, Nlrp3, Nmbr, Nme1, Nme3,
Nme7, Nnmt, Noa1, Noc4l, Nol4, Nolc1, Nom1, Nop14, Nop16, Nop2, Nop53, Nop58, Nos3, Nosip, Npc1, Npepps, Npffr2, Nphp4, Nphs1, Npm1, Npsr1, Nqo1, Nr1d1, Nr1h2, Nr2f1,
Nr3c2, Nr5a1, Nrxn1, Nsa2, Nsmaf, Nsrp1, Nsun5, Nsun6, Nt5c3, Ntan1, Ntpcr, Nuak2, Nucb1, Nucb2, Nudt13, Nudt16l1, Nudt5, Nudt6, Nuf2, Nufip1, Nuggc, Numa1, Nup133, Nup153, Nup155,
Nup210, Nup35, Nup50, Nup54, Nup88, Nusap1, Nutf2, Nxf7, Nxt2, Oas1f, Oaz1, Oaz2, Obp2a, Oc90, Ociad2, Odad1, Ogfod2, Ogt, Oip5, Olah, Olfr403, Omt2b, Ooep, Opa1, Opcml,
Or10aa1, Or10al2, Or10j27, Or10v1, Or11i1, Or12j4, Or13c7, Or13c7b, Or14j1, Or14j6, Or1j14, Or1n2, Or2ah1, Or2aj6, Or2c1, Or2f1b, Or2n1b, Or2t1, Or2v2, Or2y15, Or2y3, Or4a69, Or4a77, Or4c127, Or4e1,
Or4k41, Or4k47, Or4p23, Or51b6, Or51f1e, Or51h1, Or52s19, Or52w1, Or52x1, Or52z12, Or5ac22, Or5b106, Or5b94, Or5b98, Or5p6, Or5w10, Or6a2, Or6b9, Or6c3b, Or6z6, Or7a38, Or8b47, Or8b55, Or8c10, Or8h8,
Or8k40, Or9g4b, Or9r3, Or9s23, Orc3, Orc5, Ormdl3, Osbpl10, Osbpl2, Oscp1, Ostc, Otof, Otop2, Otub1, Otud1, Otud7a, Otulin, Oxa1l, Oxnad1, Oxsm, P2ry10b, P2ry14, P3h3, P3r3urf, Pabpc1,
Pabpc1l, Pabpn1, Pafah2, Pagr1a, Pagr1b, Paip2, Palb2, Palld, Palmd, Pam16, Pan3, Pank3, Panx1, Papss1, Paqr3, Paqr5, Pard3, Park7, Parp10, Parp11, Parp2, Parp4, Parp9, Pask, Paxx,
Pbrm1, Pbx4, Pcdh11x, Pcdh15, Pcdhgb1, Pcdhgb4, Pcf11, Pcgf5, Pck1, Pcm1, Pcmtd2, Pcna, Pcnx3, Pcsk1, Pcyt2, Pdcd10, Pdcd11, Pdcd2, Pdcd6ip, Pdcd7, Pde12, Pde1c, Pde4d, Pde4dip, Pde5a,
Pde6d, Pde8b, Pdia2, Pdia3, Pdlim2, Pdpr, Pdss2, Pdxdc1, Pdyn, Pdzrn3, Peak1, Pear1, Pef1, Peli1, Pemt, Pepd, Pet100, Pex1, Pex10, Pex12, Pex16, Pex19, Pex3, Pex6, Pex7,
Pfdn4, Pfkfb1, Pfkfb3, Pfkfb4, Pfpl, Pgam1, Pgbd1, Pgd, Pglyrp2, Pglyrp3, Pgm2, Pgm5, Pgp, Phactr1, Phactr2, Phactr4, Phb1, Pheta2, Phf12, Phf21b, Phip, Phkg2, Phldb3, Phlpp1, Phospho2,
Phyh, Picalm, Pick1, Piezo1, Pif1, Pigk, Pigr, Pik3c2a, Pik3c3, Pik3ca, Pik3r4, Pik3r5, Pik3r6, Pikfyve, Pim2, Pip5k1a, Pip5k1c, Pirt, Pisd, Pitpnm1, Pkib, Pla2g2e, Pla2g4f, Pla2g6, Plaat1,
Plag1, Plcb2, Plce1, Plcl1, Plcxd2, Pld1, Pld5, Plekha4, Plekha7, Plekhg2, Plekhg3, Plekhg5, Plekhm3, Plgrkt, Plk3, Plod3, Plpp3, Plpp5, Pls3, Pmepa1, Pmf1, Pmvk, Pnisr, Pnma6e, Pnn,
Pno1, Pnpla2, Pnpla8, Pnpo, Poc1a, Poc5, Pofut2, Poglut3, Pogz, Pold2, Poldip3, Pole3, Pole4, Polg, Polg2, Poli, Polk, Polm, Polq, Polr1b, Polr1e, Polr2b, Polr2f, Polr2j, Polr3gl,
Pomc, Pomgnt1, Pomt1, Pop1, Pop7, Postn, Pot1a, Pou2f1, Ppan, Ppfia3, Ppid, Ppih, Ppil2, Ppm1b, Ppm1f, Ppm1h, Ppme1, Ppox, Ppp1r10, Ppp1r11, Ppp1r12b, Ppp1r13l, Ppp1r15a, Ppp1r15b, Ppp1r16b,
Ppp1r1c, Ppp1r27, Ppp1r35, Ppp1r3e, Ppp1r3g, Ppp1r7, Ppp1r8, Ppp1r9a, Ppp2r3d, Ppp2r5b, Ppp2r5c, Ppp4c, Ppp4r4, Ppp5c, Ppp6c, Ppp6r1, Pramel12, Prc1, Prdm10, Prdm16, Prdm4, Prdm9, Prdx4, Prg3, Prima1,
Prkab1, Prkab2, Prkaca, Prkag3, Prkca, Prkcd, Prkcz, Prkg1, Prkrip1, Prkx, Prl3c1, Prl5a1, Prlr, Prmt5, Prmt7, Prn, Prnp, Prokr2, Prom1, Pros1, Proser1, Prox2, Prpf3, Prpf31, Prpf38b,
Prpf4, Prpf6, Prph2, Prr13, Prr14, Prrc2a, Prrg1, Prrg2, Prrt1b, Prrx2, Prss33, Prss36, Prss3l, Prss46, Prxl2a, Psap, Psd4, Psenen, Psmb2, Psmc1, Psmc6, Psmd1, Psmd2, Psmd3, Psmd4,
Psmd6, Psmd8, Pspc1, Ptbp1, Ptcd1, Ptch1, Ptger2, Ptges, Ptges3l, Ptgir, Pth2r, Pthlh, Ptpa, Ptpn22, Ptpn23, Ptpn5, Ptpn6, Ptprc, Ptprd, Ptpru, Ptrh1, Ptrh2, Pttg1ip, Pus3, Pus7,
Pwp1, Pwwp2a, Pwwp3b, Pym1, Qars1, Qrfprl, Qtgal, Qtrt1, Qtrt2, R3hdm1, Rab13, Rab14, Rab27b, Rab29, Rab32, Rab36, Rab3a, Rab3gap2, Rab3ip, Rab5b, Rab6a, Rab6b, Rab7, Rabac1, Rabgef1,
Rac2, Racgap1, Rad1, Rad18, Rad23a, Rad50, Rad51b, Rad9a, Rad9b, Ramac, Rap1gap, Rapgef2, Rapgef3, Rapgef4, Rara, Rarres1, Rars1, Rars2, Rasa1, Rasa3, Rasal3, Rassf2, Rassf6, Rb1, Rb1cc1,
Rbbp7, Rbks, Rbm10, Rbm12b2, Rbm17, Rbm25, Rbm27, Rbm33, Rbm34, Rbm41, Rbm44, Rbm48, Rbm4b, Rbm5, Rbm7, Rbms3, Rbmx, Rbpms, Rcc1, Rcc2, Rchy1, Rdh5, Rdh7, Recql5, Relt,
Rem1, Resf1, Rev3l, Rexo5, Rftn1, Rftn2, Rfx3, Rfx5, Rfx6, Rfxank, Rfxap, Rgl1, Rgma, Rgs14, Rgs22, Rgs3, Rgs6, Rhbdd1, Rhbdd2, Rhoh, Rhot2, Rhou, Ric8b, Rida, Rimbp2,
Rimklb, Rin1, Rinl, Rint1, Riok3, Ripk2, Ripor2, Rlf, Rmc1, Rmdn3, Rmi2, Rnase2a, Rnaseh2a, Rnaseh2c, Rnasek, Rnf10, Rnf11, Rnf111, Rnf114, Rnf123, Rnf144b, Rnf145, Rnf168, Rnf169, Rnf181,
Rnf20, Rnf216, Rnf224, Rnf25, Rnf26, Rnf34, Rnf4, Rnf44, Rnf6, Rnh1, Rnpc3, Rnpep, Robo2, Rpain, Rpap1, Rpf1, Rpgrip1, Rpgrip1l, Rph3al, Rpia, Rpl10, Rpl10a, Rpl11, Rpl12, Rpl14,
Rpl15, Rpl17, Rpl18, Rpl19, Rpl22, Rpl23, Rpl23a, Rpl27, Rpl28, Rpl3, Rpl30, Rpl35, Rpl37a, Rpl38, Rpl41, Rpl5, Rpl6, Rpl7l1, Rpl8, Rpl9, Rplp1, Rpn1, Rpp14, Rps11, Rps13,
Rps15a, Rps16, Rps19, Rps21, Rps24, Rps26, Rps27, Rps28, Rps3, Rps6, Rps6ka3, Rps6ka6, Rps7, Rps9, Rpsa, Rpusd2, Rpusd3, Rrad, Rraga, Rragd, Rras, Rrm1, Rrp1, Rrp12, Rsl1d1,
Rsph9, Rsrc1, Rsrp1, Rsu1, Rtca, Rtcb, Rtf2, Rtp4, Rubcn, Rundc1, Rundc3a, Rusc1, Ruvbl1, Rwdd1, Rwdd4a, S100a1, Saal1, Sacm1l, Sacs, Samd9l, Sanbr, Sap30bp, Sar1a, Sarm1, Sars2,
Sass6, Satb1, Satb2, Sbds, Sbf1, Sbno1, Sbsn, Scaf11, Scamp2, Scamp3, Sccpdh, Scfd2, Scimp, Sclt1, Scml4, Scn1b, Scn3a, Scnm1, Scnn1a, Scoc, Scpep1, Scyl2, Sdad1, Sdf2, Sdhaf3,
Sdhc, Sec11a, Sec14l3, Sec16a, Sec22b, Sec23b, Sec23ip, Sec24c, Sec24d, Sec31a, Sec61a1, Sec61a2, Sec61b, Sec61bl, Sec61g, Secisbp2, Sel1l, Selenoh, Selenok, Selenoo, Selenos, Sell, Selplg, Sema3f, Sema4d,
Senp2, Septin10, Septin14, Septin8, Serhl, Serinc1, Serinc3, Serinc4, Serpina3c, Serpinb6c, Serpinb9c, Serpinb9e, Serpine1, Serpine2, Serpinf2, Serpini1, Sestd1, Set, Setd5, Sf3a3, Sf3b2, Sf3b4, Sf3b6, Sfi1, Sfxn5,
Sgf29, Sgms1, Sh2d2a, Sh2d3c, Sh3bp2, Sh3bp5l, Sh3d19, Sh3gl1, Sh3gl3, Sh3kbp1, Sh3pxd2b, Sh3yl1, Shank2, Shb, Shcbp1, Shf, Shisa5, Shisa7, Shisal2b, Shld1, Shmt1, Shmt2, Shoc2, Shprh, Shq1,
Shroom2, Shroom3, Sidt1, Sidt2, Sigmar1, Sike1, Simc1, Sirpb1c, Sirt6, Ska3, Skap1, Skic3, Skint5, Slamf6, Slc11a1, Slc12a8, Slc13a1, Slc13a3, Slc13a4, Slc14a1, Slc15a3, Slc16a3, Slc16a7, Slc16a9, Slc19a1,
Slc19a3, Slc1a2, Slc1a3, Slc22a14, Slc23a1, Slc24a3, Slc24a5, Slc25a17, Slc25a19, Slc25a22, Slc25a26, Slc25a29, Slc25a31, Slc25a34, Slc25a36, Slc25a38, Slc25a40, Slc25a42, Slc25a51, Slc26a7, Slc26a8, Slc2a9, Slc31a2, Slc33a1, Slc33a2,
Slc34a3, Slc35a3, Slc35a5, Slc35b1, Slc35b2, Slc35b4, Slc35e2, Slc35h1, Slc36a1, Slc38a10, Slc38a7, Slc39a13, Slc39a3, Slc39a8, Slc3a1, Slc3a2, Slc46a2, Slc4a10, Slc52a2, Slc52a3, Slc5a9, Slc60a2a, Slc6a6, Slc6a9, Slc75a1,
Slc7a11, Slc7a6os, Slc9b1, Slc9b2, Slco1a6, Slco1b2, Slf1, Slfn4, Slmap, Slu7, Slx4, Smad3, Smad5, Smad7, Smap1, Smap2, Smarcal1, Smarcb1, Smarcc1, Smarcd2, Smc3, Smchd1, Smcr8, Smdt1, Smg1,
Smg5, Smim11, Smim12, Smim7, Smok2a, Smpd1, Smu1, Smyd3, Snap23, Snap47, Snapc1, Snd1, Sned1, Snhg16, Snrnp200, Snrnp25, Snrpa, Snrpa1, Snrpc, Snrpf, Snrpg, Snw1, Snx1, Snx14, Snx27,
Snx29, Snx5, Snx8, Socs3, Socs4, Socs6, Son, Sorbs2, Sorcs1, Sorcs2, Sostdc1, Sowahc, Sox4, Sp140l2, Sp2, Sp3, Spaca3, Spaca6, Spaca7b, Spag5, Spata17, Spata2l, Spata31d1c, Spata31d1e, Spata45,
Spc25, Spesp1, Spg11, Spg7, Sphk1, Sphk2, Spice1, Spink10, Spint1, Spire1, Spmip7, Spns1, Spock2, Spopl, Sppl2b, Spred2, Spryd4, Spta1, Sptan1, Sptbn2, Sptbn4, Spty2d1, Spz1, Sqor, Srd5a3,
Srfbp1, Srgap2, Srgn, Sri, Srp19, Srrm1, Srrm2, Srsf11, Srsf6, Ssbp1, Ssbp3, Ssmem1, Ssna1, Ssr2, St13, St18, St3gal4, St3gal6, St6gal1, St7, St8sia4, Stambp, Stap1, Stard13, Stard3nl,
Stard5, Stat3, Stat5b, Stat6, Steap3, Stil, Stk16, Stk17b, Stk32c, Stk36, Stk4, Stn1, Stom, Stpg1, Stpg2, Strap, Strip1, Stx4a, Stx6, Stx7, Stxbp2, Stxbp5, Stxbp6, Styk1, Suclg1,
Suco, Sufu, Sumf2, Sumo1, Sumo3, Sun1, Sun3, Supt16, Supt20, Supt6, Surf1, Surf2, Susd2, Susd3, Svop, Svs6, Swsap1, Sybu, Syne2, Syngr4, Synj1, Synj2bp, Synpo, Synpr, Sypl1,
Sys1, Szt2, T, Taar4, Taar8a, Tab2, Tac2, Tacc2, Taf1, Taf1a, Taf1c, Taf1d, Taf5, Taf6, Taf6l, Taf7, Tagln, Taldo1, Tamm41, Tank, Taok3, Tapbp, Tars2, Tatdn2, Tax1bp1,
Tbc1d10b, Tbc1d10c, Tbc1d14, Tbc1d15, Tbc1d22a, Tbc1d8b, Tbce, Tbl1xr1, Tbp, Tbxas1, Tc2n, Tcam1, Tcerg1, Tcf3, Tcf4, Tcn2, Tcp11l1, Tcte2, Tctn3, Tdh, Tdrd12, Tdrd5, Tdrd9, Tead2, Tecpr2,
Tef, Tenm2, Tent2, Tent5d, Terf1, Tesk2, Tespa1, Tet2, Tex12, Tfb2m, Tfeb, Tfec, Tfpt, Tfrc, Tgfbr2, Tgfbr3, Tgfbr3l, Tgm2, Thap1, Thap12, Thop1, Thsd4, Thyn1, Tiam1, Tigd3,
Timm10, Timm10b, Timm13, Timm21, Timm22, Timm29, Timmdc1, Tinf2, Tjp2, Tk1, Tlcd2, Tle3, Tle6, Tll2, Tln2, Tlr4, Tlr6, Tlr9, Tm9sf4, Tma16, Tma7, Tmc2, Tmc5, Tmc6, Tmcc1,
Tmcc2, Tmco4, Tmco6, Tmed4, Tmed9, Tmem106b, Tmem116, Tmem130, Tmem132b, Tmem140, Tmem143, Tmem147, Tmem150b, Tmem160, Tmem161a, Tmem164, Tmem178, Tmem179b, Tmem184c, Tmem19, Tmem205, Tmem208, Tmem209, Tmem218, Tmem219,
Tmem229b, Tmem230, Tmem231, Tmem259, Tmem26, Tmem263, Tmem33, Tmem38a, Tmem43, Tmem53, Tmem63c, Tmem67, Tmem69, Tmem71, Tmem80, Tmem87a, Tmem87b, Tmem94, Tmf1, Tmigd3, Tmod1, Tmod2, Tmod3, Tmod4, Tmppe,
Tmsb10, Tmsb15l, Tmt1a, Tnf, Tnfaip1, Tnfaip3, Tnfaip8, Tnfrsf13b, Tnfrsf1a, Tnfrsf26, Tnfrsf4, Tnfsf13b, Tnfsf18, Tnfsf8, Tnks, Tnks2, Tnni2, Tnpo2, Tnpo3, Tnr, Tns1, Togaram1, Tom1l2, Tomm40l, Tomm7,
Top1, Top3a, Top3b, Topors, Tor1aip1, Tor1aip2, Tor1b, Tor3a, Tor4a, Tpcn2, Tpd52l2, Tph1, Tpp1, Tpst1, Tpst2, Tra2a, Traf2, Traf3ip3, Trafd1, Traip, Traj37, Traj44, Trap1, Trappc1, Trappc11,
Trappc8, Trappc9, Trav6-4, Trbv3, Trdc, Trdj1, Trdv2-2, Trdv4, Trex1, Trim12c, Trim14, Trim2, Trim21, Trim25, Trim30b, Trim31, Trim34a, Trim34b, Trim46, Trim7, Trip11, Trir, Trit1, Trmt1, Trmt10a,
Trmt13, Trmt6, Trmt61a, Trmt9b, Trnt1, Trp53, Trp53bp1, Trp53inp1, Trp53rkb, Trpc4ap, Trpm1, Trpm2, Trpm7, Trpm8, Trpv1, Trpv2, Tsc1, Tsc22d3, Tsen2, Tshz1, Tspan9, Tspyl1, Tspyl4, Tssc4, Tssk2,
Tssk6, Ttc1, Ttc13, Ttc16, Ttc17, Ttc21b, Ttc27, Ttc39c, Ttc5, Ttf2, Ttll1, Ttll11, Ttll7, Ttn, Ttyh1, Ttyh3, Tuba4a, Tuba8, Tubal3, Tube1, Tubgcp4, Tufm, Tulp1, Tvp23a, Tvp23b,
Twnk, Txlna, Txlnb, Txn2, Txndc11, Txndc16, Txndc17, Txnip, Tyw1, Tyw2, U2af1l4, Uap1, Uba1, Uba52, Uba6, Ubald1, Ubap1, Ubap2, Ubb, Ube2b, Ube2e3, Ube2f, Ube2fb, Ube2s, Ube2t,
Ube3a, Ube4b, Ublcp1, Ubn1, Ubn2, Ubox5, Ubr1, Ubr2, Ubxn1, Ubxn4, Ubxn6, Uckl1, Ufc1, Ufd1, Uggt2, Ugt2b34, Ugt2b36, Unc13b, Unc45a, Unc50, Unc5cl, Upf3b, Upk1a, Uqcc1, Uqcc4,
Uqcc6, Uqcr10, Uqcr11, Uqcrc1, Uqcrc2, Uqcrfs1, Uqcrh, Uqcrq, Urm1, Urod, Usp10, Usp2, Usp22, Usp24, Usp26, Usp30, Usp31, Usp32, Usp36, Usp40, Usp45, Usp48, Usp5, Usp50, Usp54,
Usp8, Utp11, Utp23, Utp25, Vac14, Vamp1, Vav3, Vcf2, Vcpip1, Vezt, Vgf, Vgll4, Vkorc1l1, Vma22, Vmn1r1, Vmn1r219, Vmn1r225, Vmn1r31, Vmn1r35, Vmn1r44, Vmn1r54, Vmn2r66, Vmp1, Vpreb1a, Vps11,
Vps13d, Vps25, Vps26a, Vps26b, Vps28, Vps33a, Vps35l, Vps41, Vps4b, Vrk1, Vrtn, Vta1, Vwa5b1, Wapl, Washc2, Washc5, Wbp11, Wbp4, Wdfy2, Wdfy4, Wdpcp, Wdr11, Wdr18, Wdr3, Wdr31,
Wdr33, Wdr35, Wdr37, Wdr4, Wdr48, Wdr7, Wdr70, Wdr73, Wdr75, Wdr81, Wdr89, Wdtc1, Wfdc1, Wfdc21, Wfdc8, Whamm, Whrn, Wif1, Wipf1, Wls, Wnk2, Wnt5b, Wrap53, Wsb1, Wsb2,
Wwc1, Wwox, Xab2, Xiap, Xpa, Xpnpep1, Xpnpep3, Xpo6, Xpot, Xrcc2, Xrcc3, Xrcc6, Yes1, Yipf2, Yjefn3, Yju2b, Ykt6, Ylpm1, Ywhab, Ywhae, Ywhaz, Zbed6, Zbtb10, Zbtb11, Zbtb20,
Zbtb38, Zbtb43, Zc3h12b, Zc3h12d, Zc3h3, Zc3hc1, Zcchc17, Zcchc7, Zcchc9, Zcrb1, Zcwpw1, Zdhhc12, Zdhhc13, Zdhhc9, Zer1, Zfand5, Zfhx2, Zfp1, Zfp1006, Zfp1008, Zfp106, Zfp111, Zfp113, Zfp120, Zfp142,
Zfp146, Zfp169, Zfp180, Zfp2, Zfp207, Zfp217, Zfp235, Zfp267, Zfp27, Zfp280c, Zfp292, Zfp300, Zfp322a, Zfp324, Zfp326, Zfp329, Zfp35, Zfp354a, Zfp367, Zfp383, Zfp384, Zfp386, Zfp39, Zfp40, Zfp407,
Zfp420, Zfp429, Zfp444, Zfp456, Zfp467, Zfp493, Zfp51, Zfp512, Zfp513, Zfp524, Zfp54, Zfp563, Zfp593, Zfp599, Zfp607b, Zfp617, Zfp622, Zfp638, Zfp65, Zfp655, Zfp667, Zfp672, Zfp677, Zfp68, Zfp687,
Zfp688, Zfp689, Zfp691, Zfp708, Zfp715, Zfp719, Zfp747, Zfp747l1, Zfp758, Zfp787, Zfp800, Zfp809, Zfp81, Zfp819, Zfp821, Zfp827, Zfp830, Zfp865, Zfp866, Zfp868, Zfp87, Zfp871, Zfp874a, Zfp882, Zfp91,
Zfp932, Zfp933, Zfp935, Zfp94, Zfp942, Zfp944, Zfp951, Zfp953, Zfp954, Zfp956, Zfp958, Zfp982, Zfp984, Zfpl1, Zfpm1, Zfr, Zfyve21, Zfyve26, Zic5, Zkscan1, Zkscan14, Zkscan5, Zmat1, Zmat4, Zmat5,
Zmiz2, Zmym1, Zmym6, Zmynd10, Zng1, Znhit1, Znrd2, Znrf1, Zpbp2, Zpld1, Zscan2, Zscan22, Zw10, Zyx
